Disease: mitochondrial complex IV deficiency nuclear type 1
Species: Mus musculus
Database: Alliance of Genome Resources disease annotations
Description: A COX deficiency, benign infantile mitochondrial myopathy that has material basis in homozygous or compound heterozygous mutation in the SURF1 gene on chromosome 9q34.2.
Identifier: DOID:0070491
Synonyms: MC4DN1
Parent terms: is a autosomal recessive disease; is a COX deficiency, benign infantile mitochondrial myopathy
Evidence codes: IEA electronic annotation

Associated genes (1):
- Surf1 (surfeit gene 1): implicated via orthology, IEA based on SURF1 (Hsa), Surf1 (Dme)
